# positive regulation of pseudopodium assembly

Organism: Bos taurus
Source: Gene Ontology annotations
Aspect: biological process
Evidence codes: IBA biological aspect of ancestor; IEA electronic annotation; ISS sequence or structural similarity

Any process that activates or increases the frequency, rate or extent of the assembly of pseudopodia.

Genes annotated directly (5):
- CDC42EP1 (CDC42 effector protein 1): involved in, IBA
- CDC42EP4 (CDC42 effector protein 4): involved in, IBA
- F2RL1 (F2R like trypsin receptor 1): involved in, IEA; ISS
- CDC42EP5 (CDC42 effector protein 5): involved in, IBA
- CDC42EP2 (CDC42 effector protein 2): involved in, IBA; IEA

Identifier: GO:0031274
Parent terms: is a regulation of pseudopodium assembly; is a positive regulation of plasma membrane bounded cell projection assembly
Regulates: positively regulates pseudopodium assembly
